# Chronic kidney disease

Organism: Homo sapiens
Source: miEAA, MNDR precursor

microRNAs (10):
hsa-mir-142, hsa-let-7e, hsa-mir-211, hsa-mir-107, hsa-mir-15b, hsa-mir-204, hsa-let-7c, hsa-mir-32, hsa-let-7d, hsa-let-7b
